Gene set: SW1417
Species: Homo sapiens
Database: Harmonizome dataset Sanger Dependency Map Cancer Cell Line Proteomics
Link: https://cellmodelpassports.sanger.ac.uk/passports/SIDM00812
Set type: cell line
Association: gene-cell line associations by differential expression of genes across cell lines
Measurement: protein expression by mass spectrometry

Higher abundance (100):
ABHD11, ACAA1, ACAD8, ACAD9, ACSL5, ADNP, ALDH2, BCL2L1, BCLAF1, C19orf53, C8orf82, CAMKK2, CDCP1, CHDH, CLDN3, CMC2, COX20, CST3, CYB5B, DCXR, DDX24, DDX27, DIDO1, DKC1, DNAJC19,
DST, ECHS1, ESRRB, FHOD1, FTH1, GGH, GSTK1, HNRNPUL2, HPDL, HS1BP3, HSD17B10, IDH3A, IDH3G, ISOC2, IVD, KRT23, KRT75, LARS2, LOC105375028, LPCAT2, MACROD1, MGAT5, MRGBP, MRPL14, MRPL33,
MRPS18A, MST1R, MTNAP1, MTRF1L, NDUFA12, NDUFA2, NDUFA7, NDUFA8, NDUFA9, NDUFB9, NDUFS1, NDUFS5, NDUFV1, NDUFV2, NGFR, NUDT8, OAS3, PAM16, PCK2, PDHB, PEX3, PNPT1, PREB, PTGR3, PTPMT1,
PTRH1, RAF1, RALY, RBM28, RDH13, RNF149, SEMA3B, SLC2A1, SRSF6, SSBP1, STARD9, STT3B, TAMM41, TCOF1, TFAM, TIMCC, TMEM59, TMT1B, TOP1, TRIP12, TRMT10C, TST, UQCC2, VPS18, WFS1

Lower abundance (98):
- ACTR1B (actin related protein 1B)
- ACTR5 (actin related protein 5)
- ADISSP (adipose secreted signaling protein)
- AGL (amylo-alpha-1,6-glucosidase and 4-alpha-glucanotransferase)
- ANKRD10 (ankyrin repeat domain 10)
- ANKRD13A (ankyrin repeat domain 13A)
- ARSB (arylsulfatase B)
- ATF7 (activating transcription factor 7)
- ATP6V1H (ATPase H+ transporting V1 subunit H)
- BASP1 (brain abundant membrane attached signal protein 1)
- BICD2 (BICD cargo adaptor 2)
- BLOC1S1 (biogenesis of lysosomal organelles complex 1 subunit 1)
- C1orf122 (chromosome 1 open reading frame 122)
- CCDC43 (coiled-coil domain containing 43)
- CCDC73 (coiled-coil domain containing 73)
- CDK2AP1 (cyclin dependent kinase 2 associated protein 1)
- CLMN (calmin)
- CLUH (CLUH binding protein of NUMT mRNA)
- COPS7B (COP9 signalosome subunit 7B)
- DAGLB (diacylglycerol lipase beta)
- DCTD (dCMP deaminase)
- DHRS3 (dehydrogenase/reductase 3)
- ECH1 (enoyl-CoA hydratase 1)
- EIF2B4 (eukaryotic translation initiation factor 2B subunit delta)
- ELL (elongation factor for RNA polymerase II)
- EPS15L1 (epidermal growth factor receptor pathway substrate 15 like 1)
- ERVK-5 (endogenous retrovirus group K member 5)
- FRA1D (fragile site, aphidicolin type, common, fra(1)(p22))
- GABPA (GA binding protein transcription factor subunit alpha)
- GCLM (glutamate-cysteine ligase modifier subunit)
- GGA3 (golgi associated, gamma adaptin ear containing, ARF binding protein 3)
- GGCX (gamma-glutamyl carboxylase)
- GOLGA3 (golgin A3)
- GRM5 (glutamate metabotropic receptor 5)
- GTSE1 (G2 and S-phase expressed 1)
- GYS1 (glycogen synthase 1)
- HOOK3 (hook microtubule tethering protein 3)
- IPO5 (importin 5)
- IPO9 (importin 9)
- JUN (Jun proto-oncogene, AP-1 transcription factor subunit)
- LIMCH1 (LIM and calponin homology domains 1)
- MAP1S (microtubule associated protein 1S)
- MAP2K3 (mitogen-activated protein kinase kinase 3)
- MCMBP (minichromosome maintenance complex binding protein)
- MDP1 (magnesium dependent phosphatase 1)
- MICAL3 (microtubule associated monooxygenase, calponin and LIM domain containing 3)
- MTERF3 (mitochondrial transcription termination factor 3)
- MXRA7 (matrix remodeling associated 7)
- NAA40 (N-alpha-acetyltransferase 40, NatD catalytic subunit)
- NAP1L1 (nucleosome assembly protein 1 like 1)
- NOL12 (nucleolar protein 12)
- NUDT3 (nudix hydrolase 3)
- PCM1 (pericentriolar material 1)
- PDE6D (phosphodiesterase 6D)
- PFKFB3 (6-phosphofructo-2-kinase/fructose-2,6-biphosphatase 3)
- PFKP (phosphofructokinase, platelet)
- PHAX (phosphorylated adaptor for RNA export)
- PLEKHA5 (pleckstrin homology domain containing A5)
- POLE4 (DNA polymerase epsilon 4, accessory subunit)
- PPP1R12BP1 (protein phosphatase 1 regulatory subunit 12B pseudogene 1)
- PPP2R2A (protein phosphatase 2 regulatory subunit Balpha)
- PPP2R5E (protein phosphatase 2 regulatory subunit B'epsilon)
- PPP3CA (protein phosphatase 3 catalytic subunit alpha)
- PPP4R1 (protein phosphatase 4 regulatory subunit 1)
- PPP6R1 (protein phosphatase 6 regulatory subunit 1)
- PPP6R2 (protein phosphatase 6 regulatory subunit 2)
- PRIM1 (DNA primase subunit 1)
- PSMF1 (proteasome inhibitor subunit 1)
- PSMG4 (proteasome assembly chaperone 4)
- RAB30 (RAB30, member RAS oncogene family)
- RANBP9 (RAN binding protein 9)
- RELA (RELA proto-oncogene, NF-kB subunit)
- RFX1 (regulatory factor X1)
- RNASEH2A (ribonuclease H2 subunit A)
- ROCK1 (Rho associated coiled-coil containing protein kinase 1)
- RPS6KA3 (ribosomal protein S6 kinase A3)
- SBF1 (SET binding factor 1)
- SELENOS (selenoprotein S)
- SLC9D1 (solute carrier family 9 member D1)
- SNX2 (sorting nexin 2)
- STAU2 (staufen double-stranded RNA binding protein 2)
- SYNPO (synaptopodin)
- TBCE (tubulin folding cofactor E)
- TCF25 (TCF25 ribosome quality control complex subunit)
- TCHH (trichohyalin)
- THOP1 (thimet oligopeptidase 1)
- TMC4 (transmembrane channel like 4)
- TRAPPC2L (trafficking protein particle complex subunit 2L)
- TRAPPC4 (trafficking protein particle complex subunit 4)
- TRIP6 (thyroid hormone receptor interactor 6)
- UROD (uroporphyrinogen decarboxylase)
- VAMP2 (vesicle associated membrane protein 2)
- VPS36 (vacuolar protein sorting 36 homolog)
- VPS41 (VPS41 subunit of HOPS complex)
- WDR47 (WD repeat domain 47)
- ZNF532 (zinc finger protein 532)
- ZNF598 (zinc finger protein 598, E3 ubiquitin ligase)
- ZSWIM8 (zinc finger SWIM-type containing 8)
